# CPXCR1 (CPX chromosome region candidate 1)

Organism: Homo sapiens
Source: ChEA3 tissue library, urinary
Content: genes co-expressed with the factor in samples of this tissue

Co-expressed genes (300):
MSLN KRT18P3 S100A2 C11orf87 MYBPHL NANOGP9 GJB5 SLC26A2 ALOX15B S100A11 PHLDA3 RP11-495P10.9 SLC7A5 TPT1P7 LCE1F GAST MZT1P2 KRT6A AVPI1 GJB3 DYNLL1P1 ANXA8 SFN MMP28 GM2A
ZFP57 ISG15 RP11-10E6.1 IFNL2 SOX15 S100A14 IFNL1 RPS12P21 SERPINB5 RAB27B EGFR RHOD S100A16 CNOT6LP1 HES2 ZNF488 DEFB126 KRT27 CTB-162E12.1 RP11-314A15.3 SPRR2C ERVV-2 S100A10 TAS2R38 IRF6
MAGEA9 PI4K2A DUXAP6 GAS2L2 XG PSTPIP2 CCNHP1 RP11-566K19.11 LAD1 DUSP7 LL0YNC03-29C1.1 GNA15 ANXA8L1 BNC1 CDH3 KRT14 TNS4 RNF19BPX IGFL2 NLRP10 IVL RNASEH2CP1 RIN1 FABP5 LCE1B
RP1-20N18.10 ARHGEF37 MRPS21P3 RAP1BP2 PKP3 ARL4A CHST2 KRT81 MRGPRX4 COL4A6 CLTB RP11-471N19.1 CTB-113I20.1 INPP5D PERP PRNP SHC1 VSTM2L ZP4 TIGAR TBC1D2 GPR87 HK1 HDGFP1 C19orf33
S100A9 IL1A HCG4 ITGB4 CDA NOP56P1 KIR2DL5A CA5AP1 CD109 PYGB MUCL1 ANXA1 RPS19P6 RNF6 ZNF385A LAMB3 KRT77 RP11-339F13.2 BATF VPS4B GPAM PGBDF STC2 HNRNPA1P33 ADK
GLRA4 SIRPB3P ITGA6 LCE1E BCAR3 RP11-7F17.1 TUBA4A DEFB4A PKP1 NIBAN2 SLC3A2 MOCOS CDC25B TREML3P B3GNT8 RP4-673D20.4 REEP4 FOXL2 CMKLR2 CLCA2 CYCSP6 HSPB1 IL22RA1 RHEBP2 HTATIP2
TMBIM1 CARD18 HTR7 KRT9 NIPAL4 RP11-548K12.9 TMEM79 SHLD2P3 RPS17P11 FABP5P7 XDH LIMK2 NWD2 NAA20 C1orf74 PGLYRP3 SLC39A6 AC005042.3 FXYD5 ZG16B H2BW1 CES1P2 PPP1R13L CBY2 PRKAG2
GIPC1 S100A8 PACSIN3 ZNF474 FERMT1 IZUMO1R CERS3 IFNL3 CAPNS2 TLR2 CSTA RAB38 PNLIPRP3 PPP1R14C THBD FXYD3 RP11-550F7.1 SIGLEC29P LYPD3 KIR2DS3 HARS2 IL20RB NDUFB4P9 CYSRT1 CNTNAP4
INKA1 SRXN1 GLULP5 IFIT3 DQX1 IGFL1P1 RPS3AP24 KIR2DL5B HERC6 TRIM35 IGHV3-32 AC124944.4 CNOT12 MGAT1 DSP IFNGR1 DLX5 CH17-60O17.6 HTR2C NEURL1 DDB2 DNASE2 CTC-518B2.8 MAOA TRIB3
OR6B2 CLMB ULBP2 RPS6KA4 CCK DSG3 CYB5AP4 SLC25A43 RP11-807H22.6 ADGRF4 PRSS56 CHMP4C HS3ST6 KRT16 C1DP1 MREG DRD1 AHNAK2 RTN4RL1 TSPO TPD52L2 GALE RPS15P9 IFI27 PORCN
SPATA18 TSPAN17 LHX5 RELL2 GPR153 ANKRD20A10P RP3-406C18.2 VASP FTH1 COL17A1 BAIAP2L1 YKT6 RP11-810K23.10 ABCA12 PYCARD ABC13-48559800H2.1 IFIH1 KRT5 KRTAP4-1 PRICKLE3 ANXA2 TRIM29 BICD2 TNK1 MAGEB6B
FRMD8 STK17A LTBR MICALL1 ITPKC RPS7P9 DUX4L45 RAB25 TRIM7 RAB3D FTSJ1 USP18 COPS8 HSPB1P1 SPRR1B KRT33A CD164L2 TRMT6 ABLIM3 CST9L ADAM15 IPPK NTSR1 OASL OR10S1
